Organism: Mus musculus
Source: CellMarker 2.0
Tissue: Uterine cervix
Condition: normal

Marker genes (1):
- Col6a2 (collagen, type VI, alpha 2): experiment (PMID 33462395)

Cell type: Fibroblast, Uterine cervix
Cell Ontology: CL:0009116
Papers: Opposing Wnt signals regulate cervical squamocolumnar homeostasis and emergence of metaplasia. Nature cell biology 2021 (PMID 33462395)
